Organism: Mus musculus
Source: CellMarker 2.0
Tissue: Skin
Condition: normal

Marker genes (3):
- Siglech (sialic acid binding Ig-like lectin H): experiment (PMID 33431694)
- Siglec H: experiment (PMID 32094169)
- Tcf4 (transcription factor 4): experiment (PMID 33431694)

Cell type: Plasmacytoid dendritic cell(pDC), Skin
Cell Ontology: CL:0000784
Papers: Interferon lambda promotes immune dysregulation and tissue inflammation in TLR7-induced lupus. Proceedings of the National Academy of Sciences of the United States of America 2020 (PMID 32094169) | Altered ratio of dendritic cell subsets in skin-draining lymph nodes promotes Th2-driven contact hypersensitivity. Proceedings of the National Academy of Sciences of the United States of America 2021 (PMID 33431694)
